Rxrg (retinoid X receptor gamma)
Mus musculus, RegNetwork

Targets (79):
Acaa1a, Acaa1b, Acadl, Acadm, Acox1, Acox2, Acox3, Acsbg1, Acsbg2, Acsl1, Acsl3, Acsl4, Acsl5, Acsl6, Adipoq, Angptl4, Apoa1, Apoa2, Apoa5, Apoc3, Aqp7, Cd36, Cpt1a, Cpt1b, Cpt1c,
Cpt2, Crebbp, Cyp27a1, Cyp4a10, Cyp4a12a, Cyp4a12b, Cyp4a14, Cyp4a29, Cyp4a30b, Cyp4a31, Cyp4a32, Cyp7a1, Cyp8b1, Dbi, Ehhadh, Fabp1, Fabp3, Fabp4, Fads2, Foxh1, Gk, Gk2, Hmgcs2, Ilk, Lpl,
Me1, Mmp1a, Mmp1b, Nr1h2, Nr1h3, Nr1i2, Nr1i3, Olr1, Pawr, Pax8, Pck1, Pck2, Pdpk1, Plin1, Pltp, Ppard, Pparg, Scd1, Scd2, Scd3, Scd4, Scp2, Slc27a1, Slc27a4, Sorbs1,
Tgif1, Thrb, Ubc, Ucp1
